Organism: Sus scrofa
Source: Gene Ontology annotations
Aspect: biological process
Evidence codes: IEA electronic annotation

Genes annotated directly (2):
- ARG2 (arginase 2): involved in, IEA
- MUL1 (mitochondrial E3 ubiquitin protein ligase 1): involved in, IEA

GO term: negative regulation of chemokine (C-C motif) ligand 5 production
Any process that stops, prevents, or reduces the frequency, rate, or extent of production of chemokine (C-C motif) ligand 5.
Identifier: GO:0071650
Synonyms: negative regulation of CCL5 production; negative regulation of RANTES production; negative regulation of Regulated upon Activation, Normal T-cell Expressed, and Secreted production
Parent terms: is a negative regulation of chemokine production; is a regulation of chemokine (C-C motif) ligand 5 production
Regulates: negatively regulates chemokine (C-C motif) ligand 5 production
